Organism: Homo sapiens
Source: DisGeNET, all sources
Class: Disease or Syndrome

Score below 0.1, mostly text-mined (15):
- ANXA13 (annexin A13)
- STX2 (syntaxin 2)
- F2RL2 (coagulation factor II thrombin receptor like 2)
- FUT2 (fucosyltransferase 2 (H blood group))
- HMOX1 (heme oxygenase 1)
- IFNA1 (interferon alpha 1)
- IFNA13 (interferon alpha 13)
- OAS1 (2'-5'-oligoadenylate synthetase 1)
- STX1A (syntaxin 1A)
- UBE2B (ubiquitin conjugating enzyme E2 B)
- ISG15 (ISG15 ubiquitin like modifier)
- IL22 (interleukin 22)
- UNC80 (unc-80 subunit of NALCN channel complex)
- MIR29B1 (microRNA 29b-1)
- MIR29B2 (microRNA 29b-2)

Disease: Viral gastroenteritis
UMLS: C0152517
